Set: oct1
Species: Homo sapiens
Database: Harmonizome dataset GeneRIF Biological Term Annotations
Set type: biological term
Association: gene-biological term associations from literature-supported statements describing functions of genes
Measurement: association by literature curation

Genes (77):
- ABCB1 (ATP binding cassette subfamily B member 1)
- ABCG2 (ATP binding cassette subfamily G member 2 (JR blood group))
- AR (androgen receptor)
- ATM (ATM serine/threonine kinase)
- CAT (catalase)
- CCND1 (cyclin D1)
- CCR5 (C-C motif chemokine receptor 5)
- CDKN2B (cyclin dependent kinase inhibitor 2B)
- CDX2 (caudal type homeobox 2)
- CEBPB (CCAAT enhancer binding protein beta)
- CREB1 (cAMP responsive element binding protein 1)
- CREBBP (CREB binding lysine acetyltransferase)
- CRP (C-reactive protein)
- CXCL8 (C-X-C motif chemokine ligand 8)
- CYP2A6 (cytochrome P450 family 2 subfamily A member 6)
- FABP2 (fatty acid binding protein 2)
- FBXO32 (F-box protein 32)
- FDPS (farnesyl diphosphate synthase)
- FSHR (follicle stimulating hormone receptor)
- GADD45A (growth arrest and DNA damage inducible alpha)
- GAPDH (glyceraldehyde-3-phosphate dehydrogenase)
- GATA1 (GATA binding protein 1)
- GFI1B (growth factor independent 1B transcriptional repressor)
- GNRH1 (gonadotropin releasing hormone 1)
- HBG1 (hemoglobin subunit gamma 1)
- HLA-DRA (major histocompatibility complex, class II, DR alpha)
- HMGA1 (high mobility group AT-hook 1)
- HMGB1 (high mobility group box 1)
- HMGB2 (high mobility group box 2)
- HNF1A (HNF1 homeobox A)
- HNF4A (hepatocyte nuclear factor 4 alpha)
- HOXC4 (homeobox C4)
- IL13 (interleukin 13)
- IL4 (interleukin 4)
- IL6 (interleukin 6)
- KLF4 (KLF transcription factor 4)
- LCT (lactase)
- LMNA (lamin A/C)
- LMNB1 (lamin B1)
- MYC (MYC proto-oncogene, bHLH transcription factor)
- NFKB1 (nuclear factor kappa B subunit 1)
- NFYA (nuclear transcription factor Y subunit alpha)
- NFYB (nuclear transcription factor Y subunit beta)
- NFYC (nuclear transcription factor Y subunit gamma)
- NOS2 (nitric oxide synthase 2)
- NPAT (nuclear protein, coactivator of histone transcription)
- NPY (neuropeptide Y)
- NR3C1 (nuclear receptor subfamily 3 group C member 1)
- OLR1 (oxidized low density lipoprotein receptor 1)
- PAX6 (paired box 6)
- POU2AF1 (POU class 2 homeobox associating factor 1)
- POU2F1 (POU class 2 homeobox 1)
- POU2F2 (POU class 2 homeobox 2)
- POU5F1 (POU class 5 homeobox 1)
- PPARG (peroxisome proliferator activated receptor gamma)
- PTBP2 (polypyrimidine tract binding protein 2)
- PTGIR (prostaglandin I2 receptor)
- PTTG1 (PTTG1 regulator of sister chromatid separation, securin)
- RB1 (RB transcriptional corepressor 1)
- RUNX2 (RUNX family transcription factor 2)
- RXRA (retinoid X receptor alpha)
- SGK1 (serum/glucocorticoid regulated kinase 1)
- SLC10A1 (solute carrier family 10 member 1)
- SLC18A1 (solute carrier family 18 member A1)
- SLC22A1 (solute carrier family 22 member 1)
- SLC22A2 (solute carrier family 22 member 2)
- SLC22A3 (solute carrier family 22 member 3)
- SLC47A1 (solute carrier family 47 member 1)
- SLC5A7 (solute carrier family 5 member 7)
- SOX2 (SRY-box transcription factor 2)
- SP1 (Sp1 transcription factor)
- SPI1 (Spi-1 proto-oncogene)
- STAT3 (signal transducer and activator of transcription 3)
- TNF (tumor necrosis factor)
- TP53 (tumor protein p53)
- USF1 (upstream transcription factor 1)
- USF2 (upstream transcription factor 2, c-fos interacting)
